# Chromosome 19

Organism: Rattus norvegicus
Source: miEAA, miRBase Chromosomes mature

microRNAs (24):
rno-miR-1199-3p, rno-miR-1199-5p, rno-miR-138-2-3p, rno-miR-138-5p, rno-miR-140-3p, rno-miR-140-5p, rno-miR-181c-3p, rno-miR-181c-5p, rno-miR-181d-3p, rno-miR-181d-5p, rno-miR-23a-3p, rno-miR-23a-5p, rno-miR-24-2-5p, rno-miR-24-3p, rno-miR-27a-3p, rno-miR-27a-5p, rno-miR-3084a-1-5p, rno-miR-3084a-3p, rno-miR-328a-3p, rno-miR-328a-5p, rno-miR-3550, rno-miR-3564, rno-miR-6318, rno-miR-709
